DEK
Homo sapiens, miEAA, TransmiR Transcription factors precursor

microRNAs (5):
- hsa-mir-5696
- hsa-mir-146a
- hsa-mir-1976
- hsa-mir-3142
- hsa-mir-12136
